filopodium tip
Drosophila melanogaster, Gene Ontology annotations

The end of a filopodium distal to the body of the cell.

Identifier: GO:0032433
Parent terms: is a cellular anatomical structure; part of filopodium
Aspect: cellular component
Evidence codes: IBA biological aspect of ancestor; IDA direct assay

Genes annotated directly (4):
- ena (enabled): is active in, IBA | located in, IDA PMID:17507404; IDA PMID:21045209
- Vrp1 (Verprolin 1): located in, IDA PMID:18388318
- pico (pico): colocalizes with, IDA PMID:24091012
- CG9288 (uncharacterized protein): is active in, IBA
